GO term: monoacylglycerol lipase activity
Species: Dictyostelium discoideum
Database: Gene Ontology annotations
Description: Catalysis of the reaction: a monoacylglycerol + H2O = a fatty acid + glycerol + H+.
Identifier: GO:0047372
Parent terms: is a lipase activity; is a carboxylic ester hydrolase activity
Aspect: molecular function
Evidence codes: IBA biological aspect of ancestor

Genes annotated directly (1):
- abhd (abhydrolase domain-containing protein): enables, IBA
